# STK11IP

Organism: Homo sapiens
Source: miEAA, NPInter mature

microRNAs (15):
- hsa-miR-3666
- hsa-miR-449b-3p
- hsa-miR-34c-5p
- hsa-miR-4295
- hsa-miR-23b-3p
- hsa-miR-130a-3p
- hsa-miR-301a-3p
- hsa-miR-449a
- hsa-miR-223-3p
- hsa-miR-301b-3p
- hsa-miR-454-3p
- hsa-miR-152-3p
- hsa-miR-130b-3p
- hsa-miR-33a-3p
- hsa-miR-33b-3p
